Organism: Sus scrofa
Source: Gene Ontology annotations
Aspect: biological process
Evidence codes: IBA biological aspect of ancestor; IEA electronic annotation; ISS sequence or structural similarity

Genes annotated directly (5):
- EPHA1 (EPH receptor A1): involved in, ISS; IEA
- FHOD1 (formin homology 2 domain containing 1): involved in, IBA; IEA
- PPM1E (protein phosphatase, Mg2+/Mn2+ dependent 1E): involved in, IBA; IEA
- PPM1F (protein phosphatase, Mg2+/Mn2+ dependent 1F): involved in, IBA; IEA
- RHOA (ras homolog family member A): involved in, ISS

Genes annotated directly: involved in, IBA (7):
LOC102159063, LIMK1, LIMCH1, PFN1, A0A287AXW5, PFN2, TESK1

Genes annotated directly: involved in, IEA (18):
- ABL1 (ABL proto-oncogene 1, non-receptor tyrosine kinase)
- ARHGEF10 (Rho guanine nucleotide exchange factor 10)
- ARHGEF10L (Rho guanine nucleotide exchange factor 10 like)
- BAG4 (BAG cochaperone 4)
- CARMIL1 (capping protein regulator and myosin 1 linker 1)
- CCDC88A (coiled-coil domain containing 88A)
- CCN2 (cellular communication network factor 2)
- CDC42 (cell division cycle 42)
- EVL (Enah/Vasp-like)
- FERMT2 (FERM domain containing kindlin 2)
- GPR65 (G protein-coupled receptor 65)
- NF2 (NF2, moesin-ezrin-radixin like (MERLIN) tumor suppressor)
- NRP1 (neuropilin 1)
- RAPGEF3 (Rap guanine nucleotide exchange factor 3)
- RGCC (regulator of cell cycle)
- SORBS3 (sorbin and SH3 domain containing 3)
- TGFB3 (transforming growth factor beta 3)
- TGFBR1 (transforming growth factor beta receptor 1)

GO term: positive regulation of stress fiber assembly
Any process that activates or increases the frequency, rate or extent of the assembly of a stress fiber, a bundle of microfilaments and other proteins found in fibroblasts.
Identifier: GO:0051496
Synonyms: up-regulation of stress fiber formation
Parent terms: is a positive regulation of actin filament bundle assembly; is a regulation of stress fiber assembly
Regulates: positively regulates stress fiber assembly
